GO term: nickel cation transport
Species: Xenopus laevis
Database: Gene Ontology annotations
Description: The directed movement of nickel (Ni) cations into, out of or within a cell, or between cells, by means of some agent such as a transporter or pore.
Identifier: GO:0015675
Parent terms: is a transition metal ion transport
Aspect: biological process
Evidence codes: ISS sequence or structural similarity

Genes annotated directly (1):
- slc41a2.L (solute carrier family 41 member 2 L homeolog): acts upstream of or within, ISS
